MAPK14 (mitogen-activated protein kinase 14)
Homo sapiens, KEA3, PhosphoSitePlus 2021 library

Content: substrates from PhosphoSitePlus

Substrates (113):
- FOXC2 (forkhead box C2)
- HTRA2 (HtrA serine peptidase 2)
- BACE1 (beta-secretase 1)
- SLC6A2 (solute carrier family 6 member 2)
- PAK6 (p21 (RAC1) activated kinase 6)
- TP53 (tumor protein p53)
- KAT5 (lysine acetyltransferase 5)
- RB1 (RB transcriptional corepressor 1)
- ZAP70 (zeta chain of T cell receptor associated protein kinase 70)
- ATF2 (activating transcription factor 2)
- HBP1 (HMG-box transcription factor 1)
- CASP8 (caspase 8)
- EGFR (epidermal growth factor receptor)
- NFATC1 (nuclear factor of activated T cells 1)
- CCND2 (cyclin D2)
- NCOA3 (nuclear receptor coactivator 3)
- EZH2 (enhancer of zeste 2 polycomb repressive complex 2 subunit)
- SLC9A1 (solute carrier family 9 member A1)
- DROSHA (drosha ribonuclease III)
- S100A9 (S100 calcium binding protein A9)
- PDX1 (pancreatic and duodenal homeobox 1)
- MAPKAPK5 (MAPK activated protein kinase 5)
- EWSR1 (EWS RNA binding protein 1)
- PXN (paxillin)
- FOXC1 (forkhead box C1)
- RPS6KA4 (ribosomal protein S6 kinase A4)
- USF1 (upstream transcription factor 1)
- CDX2 (caudal type homeobox 2)
- ADAM17 (ADAM metallopeptidase domain 17)
- POU3F2 (POU class 3 homeobox 2)
- STAT1 (signal transducer and activator of transcription 1)
- TAB1 (TGF-beta activated kinase 1 (MAP3K7) binding protein 1)
- CORO1B (coronin 1B)
- BAZ1B (bromodomain adjacent to zinc finger domain 1B)
- SOX9 (SRY-box transcription factor 9)
- SNAI1 (snail family transcriptional repressor 1)
- RBSN (rabenosyn, RAB effector)
- SREBF1 (sterol regulatory element binding transcription factor 1)
- ELK1 (ETS transcription factor ELK1)
- RPS6KA5 (ribosomal protein S6 kinase A5)
- RBPJ (recombination signal binding protein for immunoglobulin kappa J region)
- GRHL3 (grainyhead like transcription factor 3)
- PTPN7 (protein tyrosine phosphatase non-receptor type 7)
- EEA1 (early endosome antigen 1)
- EPS15 (epidermal growth factor receptor pathway substrate 15)
- FH (fumarate hydratase)
- MEF2C (myocyte enhancer factor 2C)
- RBM17 (RNA binding motif protein 17)
- PPARGC1A (PPARG coactivator 1 alpha)
- AR (androgen receptor)
- NCF1 (neutrophil cytosolic factor 1)
- NFATC4 (nuclear factor of activated T cells 4)
- PIP4K2B (phosphatidylinositol-5-phosphate 4-kinase type 2 beta)
- JDP2 (Jun dimerization protein 2)
- ZNHIT1 (zinc finger HIT-type containing 1)
- SHC1 (SHC adaptor protein 1)
- ETV6 (ETS variant transcription factor 6)
- ESR1 (estrogen receptor 1)
- ELK4 (ETS transcription factor ELK4)
- HSF1 (heat shock transcription factor 1)
- KARS1 (lysyl-tRNA synthetase 1)
- USP21 (ubiquitin specific peptidase 21)
- MAP4 (microtubule associated protein 4)
- CDKN2D (cyclin dependent kinase inhibitor 2D)
- EIF2S1 (eukaryotic translation initiation factor 2 subunit alpha)
- MDM4 (MDM4 regulator of p53)
- GJA1 (gap junction protein alpha 1)
- LAMP2 (lysosome associated membrane protein 2)
- STAT3 (signal transducer and activator of transcription 3)
- MAOA (monoamine oxidase A)
- CDT1 (chromatin licensing and DNA replication factor 1)
- TXNIP (thioredoxin interacting protein)
- TRIM9 (tripartite motif containing 9)
- ELAVL1 (ELAV like RNA binding protein 1)
- MKNK1 (MAPK interacting serine/threonine kinase 1)
- BCL2 (BCL2 apoptosis regulator)
- SKP2 (S-phase kinase associated protein 2)
- TP63 (tumor protein p63)
- SLC6A4 (solute carrier family 6 member 4)
- KCNB1 (potassium voltage-gated channel subfamily B member 1)
- CDKN1A (cyclin dependent kinase inhibitor 1A)
- MAFA (MAF bZIP transcription factor A)
- FOXO3 (forkhead box O3)
- AIMP2 (aminoacyl tRNA synthetase complex interacting multifunctional protein 2)
- MEF2A (myocyte enhancer factor 2A)
- CBX4 (chromobox 4)
- CRYAB (crystallin alpha B)
- NOXA1 (NADPH oxidase activator 1)
- GATA2 (GATA binding protein 2)
- SMAD9 (SMAD family member 9)
- PRKCE (protein kinase C epsilon)
- KHSRP (KH-type splicing regulatory protein)
- TWIST1 (twist family bHLH transcription factor 1)
- EIF2AK2 (eukaryotic translation initiation factor 2 alpha kinase 2)
- IFNAR1 (interferon alpha and beta receptor subunit 1)
- HNF4A (hepatocyte nuclear factor 4 alpha)
- LIMK1 (LIM domain kinase 1)
- DDIT3 (DNA damage inducible transcript 3)
- FPR1 (formyl peptide receptor 1)
- MRTFA (myocardin related transcription factor A)
- BUB3 (BUB3 mitotic checkpoint protein)
- HSPB1 (heat shock protein family B (small) member 1)
- ATF6 (activating transcription factor 6)
- F3 (coagulation factor III, tissue factor)
- NR3C1 (nuclear receptor subfamily 3 group C member 1)
- DDX5 (DEAD-box helicase 5)
- RPS27 (ribosomal protein S27)
- GSK3B (glycogen synthase kinase 3 beta)
- MAPKAPK2 (MAPK activated protein kinase 2)
- CASP3 (caspase 3)
- BCL2L1 (BCL2 like 1)
- FGFR1 (fibroblast growth factor receptor 1)
- KRT8 (keratin 8)
